Organism: Homo sapiens
Source: miEAA, NPInter mature

microRNAs (32):
hsa-miR-106a-3p, hsa-miR-125a-3p, hsa-miR-125b-5p, hsa-miR-129-2-3p, hsa-miR-129-5p, hsa-miR-1306-3p, hsa-miR-15b-5p, hsa-miR-16-1-3p, hsa-miR-185-3p, hsa-miR-188-3p, hsa-miR-195-3p, hsa-miR-216a-3p, hsa-miR-223-3p, hsa-miR-28-3p, hsa-miR-29a-5p, hsa-miR-29b-2-5p, hsa-miR-3139, hsa-miR-330-3p, hsa-miR-342-3p, hsa-miR-362-5p, hsa-miR-3681-3p, hsa-miR-423-5p, hsa-miR-424-5p, hsa-miR-4306, hsa-miR-4319,
hsa-miR-4644, hsa-miR-497-3p, hsa-miR-503-3p, hsa-miR-665, hsa-miR-6866-3p, hsa-miR-708-3p, hsa-miR-744-3p

microRNA set: AP003068.6
